Transcription factor: FOXH1 (forkhead box H1)
Species: Homo sapiens
Database: DoRothEA, low-confidence levels D and E
Confidence scale: A (highest, curated) to E (lowest, predicted from motifs or co-expression)

Confidence E, negative mode of regulation (1):
AR

Confidence E, positive mode of regulation (510):
AARS2, ABCA6, ABCC10, ACSF2, ACSL3, ACTC1, ADD3, ADGRV1, ADH1C, AEN, AK4, AKAP12, AKT1S1, AKTIP, ALDH1L1, ALPK2, AMBN, ANXA3, APOBEC3B, APOBEC3C, AQP6, ARHGAP22, ARHGAP28, ARHGAP6, ARHGEF1,
ARHGEF10L, ARHGEF7, ATAD5, ATF7IP, ATP13A4, ATP1A2, ATP2B2, BAZ2A, BBS9, BCORL1, BMAL1, BMPR1B, BTNL2, BZW1, C19orf48P, C1QTNF1, C3, C5AR2, CACNA2D4, CACNB2, CALD1, CALN1, CAMK1, CARD8, CARS2,
CAV1, CAVIN3, CC2D2A, CCDC187, CCDC3, CCDC71L, CCDC82, CCN2, CCT3, CD86, CDC123, CDC42BPA, CDH17, CDH18, CDH26, CDHR3, CDKL3, CEBPZ, CEMIP2, CENPM, CEP128, CEP63, CER1, CFH, CHL1,
CHST5, CIMAP1B, CIMAP3, CKAP2, CLDN17, COMMD6, COPS7B, CRACD, CSMD2, CSNK2B, CSPP1, CSRP2, CSTA, CTCF, CX3CL1, CXCR2, CXCR5, CYP2C18, CYP3A5, CYTH2, DACT1, DCDC2, DDX18, DDX43, DDX55,
DEFB110, DEFB129, DHDDS, DKKL1, DLG4, DMC1, DNAH17, DNAH9, DNM1, DNPH1, DRAXIN, DUSP15, DYNLT1, EBF1, EDARADD, EED, EGFL6, EGFL7, EIF2B2, EIF4G3, EIF4H, ELF3, ELOA3DP, ELOA3P, ENO1,
ENOX1, ENTPD6, EPB41L2, EPHB1, ERC1, ERCC4, ESAM, ESRRG, EYA3, FABP5, FAF1, FAM111A, FAM117A, FAM153A, FAM153B, FAM199X, FAM216A, FAM234B, FAM81A, FAR2, FAXC, FBF1, FBN3, FCGR3B, FGD3,
FGD4, FGD6, FGFR1OP2, FGR, FIGLA, FIRRM, FLVCR2, FMN1, FNDC3A, FOSL2, FRMD4B, FRMPD2, FTCD, GAB3, GADD45B, GAL3ST2, GALNT11, GBP5, GCNT1, GDF5, GOLGA2, GOLGA5, GORASP1, GPANK1, GPM6B,
GPN3, GPR35, GSC, GSDMA, GSDMD, GSTM2, HDAC9, HDGF, HECTD3, HEXB, HINFP, HLA-E, HMHB1, HOMER3, HOXB7, HOXB9, HOXC4, HOXC5, HOXC6, HPS1, HROB, IGSF23, IL1RAPL1, IL6ST, ILK,
INMT, INPP5D, INSC, IRF8, ISG20, KCNE1, KCNE2, KCNE4, KCNJ5, KCNK5, KCTD10, KDM1B, KDM3B, KERA, KIAA0513, KIAA1671, KIF18A, KIF1A, KLF8, KLHL20, KLHL3, KNDC1, KRT86, KRTAP1-3, KRTAP21-3,
LAMC1, LARP1B, LBP, LDAF1, LDHAL6A, LEP, LGALS13, LGALS14, LGALS16, LGR4, LGR6, LIMCH1, LIN37, LNX1, LRIT3, LSM7, LY6G5B, MAEA, MAGEA4, MAGOH, MANEA, MAPK8IP2, MAPKAPK3, MAST4, MATCAP1,
MBNL3, MBTPS1, MECOM, MEIOC, MESP2, METTL9, MFN1, MGA, MGAT4C, MIEF1, MIR9-1HG, MIXL1, MKLN1, MMP17, MMP20, MPDZ, MPHOSPH9, MPP4, MPPED1, MRC2, MRTFA, MSH2, MTCL1, MTCL2, MTHFD1L,
MUC7, MYADML2, MYH4, MYO5A, MYOM1, NAAA, NAPEPLD, NCOA5, NEBL, NET1, NETO1, NFIA, NGLY1, NHLH2, NHSL2, NLRP5, NOD2, NOL6, NSD2, NSUN6, NTM, NUDT18, NUDT19, NUDT21, NUP153,
NUP188, NUP210L, NUP37, NWD2, NXF5, OMA1, OMD, OPA3, OR13J1, OR2L13, OR4F16, OR4F21, OR52H1, OR52R1, OR56A3, OR5K1, OR5K2, OR7A17, OR9G4, OSMR, PABIR2, PAK3, PAQR8, PARVB, PATE1,
PATL1, PCNX1, PCP2, PDCD6IP, PDE11A, PDILT, PDPN, PGLYRP4, PHACTR2, PIWIL4, PKIA, PLP1, PMEPA1, POMC, PPARGC1A, PPIP5K1, PPP1R16B, PPP1R21, PPP2R3A, PQBP1, PRICKLE2, PRIMA1, PRKAG1, PRLH, PRR15,
PSD2, PSENEN, PSMD1, PSMD11, PSMD2, PTGER3, PTPN21, PYGL, RAB42, RAB7B, RAD51AP2, RALB, RANBP17, RAP1GAP, RARA, RAVER2, RBFOX3, RBL2, RBM46, RCAN3, RCHY1, RDH10, REC8, REG1B, RGS8,
RHOXF2B, RORC, RPN2, RPRD1B, RPS12, RPS7, RTL5, S100A5, SAP130, SBNO1, SCAPER, SCN8A, SCNN1D, SCT, SDE2, SERPINB10, SH2D4A, SH3PXD2A, SHFL, SHOC1, SIRT2, SLAMF1, SLC16A5, SLC34A2, SLC35A1,
SLC5A8, SLC68A1, SLITRK4, SMAD9, SNCAIP, SOCS2, SOCS6, SORBS2, SOX30, SP5, SPACA3, SPAG9, SPANXN2, SPATA22, SPATA3, SPIDR, SPOCK1, SRPX, SRSF6, SSRP1, SSUH2, ST3GAL4, ST3GAL5, STK31, STK36,
STRA6, STX11, SULT1E1, SUN3, SUSD5, SYCP2L, SYNE2, TAF9B, TANC2, TARBP2, TBC1D1, TBC1D17, TBC1D22B, TBC1D7, TBCD, TBL1X, TCL1B, TDRD1, TEAD2, TEKTIP1, TGM6, TIAM2, TIMM17B, TMEM123, TMEM132B,
TMEM14B, TMEM18, TMEM231, TMEM239, TMEM70, TMEM72, TNFRSF11A, TNFSF13B, TRIM5, TSACC, TSC22D1, TSPAN5, TTC14, TTC17, TTF1, TXLNB, TYRP1, TZMP1, U2AF1L4, UBE2B, UBE2J2, UBR4, UCHL3, UGT2A3, UHMK1,
UROD, USHBP1, USP47, USP6, VEZT, VIPR2, VPS13D, VPS37A, WBP1, WDFY3, WHRN, WSCD1, XYLB, YJU2, ZC3H11A, ZC3H12B, ZCCHC12, ZG16, ZHX3, ZNF112, ZNF26, ZNF345, ZNF439, ZNF484, ZNF496,
ZNF513, ZNF560, ZNF628, ZNF763, ZNF790, ZNF98, ZNG1A, ZNG1E, ZNG1F, ZZEF1
